BL2838 (UIMC1)
Homo sapiens, Harmonizome dataset NURSA Protein Complexes

Set type: protein complex
Association: protein-protein complex associations by identification of protein in complex recovered using IP-MS
Measurement: protein complex by immuno-precipitation followed by mass spectrometry

Genes (345):
SMARCE1 SMC3 HSPA8 GAPDH RPS4Y2 NIBAN2 SLX4 SPATA17 DAB2 NCAPH2 MDC1 NUDT21 SHMT1 MSH2 RBM39 CTNND1 RAD50 MTREX SMC2 RPL7A KIFC1 SMC1A HCFC1 ALYREF TUBGCP3
ABRAXAS2 POLD1 RPL11 NR5A2 HSPA2 EXOSC4 VIRMA IPO8 PARP1 PCBP2 TUBB6 PRDX1 HAUS6 HSPA1B HSP90AA1 RSBN1 DEK TUBA1C CHD7 DHX15 SF3B2 EXOSC10 NFKB2 RPA2 NUMA1
RFC5 CHD3 BLM ERCC3 PCBP1 SFN RAN CCT2 CHD5 TANC2 HP1BP3 RUVBL1 SCAF8 MATR3 KPNB1 HSP90AB1 EFCAB13 DDX5 DCD MKI67 NCOR1 TUBAL3 CC2D2A EIF4G1 ATG3
YWHAG RPL8 SEPTIN9 SFPQ GCN1 ZFR MEAF6 NFRKB TAF6 DDX46 H1-2 RPS3 CDK9 CMAS TLN1 CCT7 TPR HELLS SMARCB1 NCAPD3 PBRM1 POLR1G EHMT2 POLR1B CLTC
RFC3 EIF4A2 QKI KANSL1 ANKZF1 SCRIB ARAP2 UBA52 SRP68 NOLC1 KPNA1 HNRNPF THEMIS MOCOS GBF1 GALNT10 RBM17 TOP2A RFC1 EXOSC9 WIZ TRIM28 KLF5 CDKN2AIP TRIP12
ATG5 ELOA TOP2B EIF4A3 COIL ACTL6A FIP1L1 SMARCA4 API5 TUBB2A PLK1 PUM1 SMARCC2 NOP58 TOP1 DDX17 CDC23 CCT4 RBMX RTF1 SMC4 KIF4B BARD1 RACGAP1 BRCC3
ANLN ATR TUBB POLR1A MLH1 GSDME SMARCD1 CCNO HNRNPLL LDLRAP1 NACC1 RXRB PRPF40A MAD1L1 NOP56 SNRNP200 NELFB DNM2 B3GLCT RBBP4 RSBN1L TARDBP C1orf35 KPNA6 NDRG1
HSPA1L TTK DDX21 SEC16A HSPA5 VIM YWHAB RPS4Y1 TANC1 CHD8 TJAP1 TCOF1 DIDO1 PLIN3 ATAD5 CROCC IQGAP1 RIN1 CCAR2 EFTUD2 RBM15 PTPN12 H1-6 SNRPB2 CCT3
GATAD2A SHC1 SHCBP1 NUP133 ZFC3H1 ABRAXAS1 CLASP2 ABCA13 DDX39A NMNAT1 NAT10 DDX42 BBX POP1 MBD3 RPS8 BABAM1 HEATR1 HSPA6 PRPF31 OR7D4 NPM1 DSP RPL18 EIF3F
TUBB7P POLR1C TRAFD1 NCAPG KIF1B TBL3 RAVER1 RPLP0 KIF23 RAD21 FEN1 CPSF6 GRB10 TAF4 SIN3A H1-10 DIAPH3 PDIK1L DDX3X DRG1 LMNA GTF3C4 RPRD2 ELAVL1 RBM28
POLR1E HDLBP GTF2I NCOR2 GAPVD1 ARHGEF1 TAF5L HNRNPK WNK1 TUBB4B EXOSC6 RANGAP1 PPIE TOP1MT RPL23A ZNF106 DDX19A ATP11B MAP7 TOE1 MED1 CNN2 SNRPA1 PTBP1 RFC2
RBM25 HNRNPU POLDIP3 NCAPH PCBP3 TUBA3E PCMT1 UBTF CLASP1 ATP11C LILRB2 SRRM2 RIF1 MSH6 UIMC1 HOOK3 SLC30A5 RFC4 ZZZ3 HDAC2 ABCF2 RPA1 EEF1A2 PDZD8 XPO1
RPL13 MTA2 HDAC1 KIF2C NONO TRRAP CIT KLHDC7A EBNA1BP2 PTP4A2 ARFGAP2 YKT6 RBBP7 RUVBL2 GDI2 BABAM2 GATAD2B RPL10A NAP1L4 DCTN1 DDX3Y FRG1 CHD4 TOX4 LTB4R2
NOL9 HLTF BRCA1 SRPK1 TOPBP1 ANXA2 DHX9 CPSF7 PDCD10 SMARCA5 KIF14 RPS25 PUF60 WRNIP1 EEF1A1 TRIP13 NUCLEOLIN CCT8 TGIF2 ARHGEF2
